Organism: Homo sapiens
Source: ChEA3 tissue library, ovary
Content: genes co-expressed with the factor in samples of this tissue

Co-expressed genes (300):
FARSBP1, SETP11, RP11-204E4.4, RP11-310H4.6, THAP12P2, HIGD1C, NPM1P28, RP11-42O15.2, HNRNPA1P73, RPL5P18, MTND1P34, RP11-2G17.1, RP3-415N12.1, AL121657.4, OR7E117P, AC006328.1, AC012005.2, ZNF736P8Y, RP11-18B3.3, CTA-415G2.2, RP11-5A11.2, AC005776.1, SETP22, RP11-317B7.2, FAM133CP,
RP13-93L13.1, RP11-332O19.2, COX6CP8, MTCO3P17, RPL21P32, BTBD10P2, AC023128.2, ETF1P1, CTAGE11P, RPL12P14, BNIP3P29, RP11-107K17.2, OR4A14P, RP11-481A20.10, TERF1P1, AC092106.1, MTND2P40, PPATP1, HNRNPA1P11, POLR3C, AC138517.6, RAB41, GPX1P2, HNRNPKP3, ZFP30,
IL6STP1, RP11-1217F2.9, AGGF1P3, HORMAD1, HNRNPCP8, HNRNPA1P36, RP11-102M11.1, RP11-257I8.1, RP11-359H18.2, HNRNPA1P37, CPLANE1, MPHOSPH8, AC139103.1, CCDC30, CBX3P5, CDCA3, CTD-2083E4.5, RP11-365O16.5, RP11-484D2.3, RPL31P58, RP3-405J10.5, HNRNPA1P13, TLK1P1, MTA3, AC124914.3,
RP11-302F12.2, AC105402.2, AC126544.4, CNOT6LP1, IL33R, RP11-1074O12.1, ZNF849P, RPL31P7, RP11-382H24.2, RP6-24A23.6, RPS10P3, RPL12P4, RPL21P129, AC009963.6, SEPTIN14P12, RP11-365D23.4, KRABD2, AC007326.9, RP11-478B9.3, MTND4P13, GSX2, UBTFL9, ERMN, RP11-252O18.3, DUTP2,
LSMEM1, SCG3, RP11-744D14.1, GMEB1, TAS2R19, RP11-22B10.3, RPL17P26, RP11-193I22.2, DCAF13P3, SEL1L2, AC079248.1, AP000866.1, SETP3, NTSR2, IKZF3, RPL17P20, HNRNPDP1, SETP20, CYP3A7-CYP3A51P, KRTAP4-1, CTAGE16P, RP11-531F16.3, ZNF507, CDK20, RPS13P2,
IMMP1LP1, RPL21P127, RPL5P17, VSX2, B3GAT2, HNRNPA1P43, TAS2R63P, SETP14, RPS3AP39, DORIP1, RP11-474L11.5, RP11-616M17.1, CTC-463N11.1, AC004019.10, RPS3AP46, DYNLT2, NF1P12, PDCL3P4, HNRNPA1P12, RP11-56B16.2, FZD4, RP11-927P21.5, CUL4AP1, CALM2P4, KIAA1143,
HSPA8P11, MTND4LP5, SLC25A52, UBE2V1P2, NDUFB9P2, RP11-9D8.1, OPRD1, SLC9A7, USP9YP21, SETP5, KIF5B, RP11-729L2.2, RPS4XP1, SLC16A6P1, E2F6P4, RP11-58A17.2, HSP90B3P, HSPA14, HSPA8P18, NPM1P48, PFN1P2, RP11-557F20.2, RHOXF2B, LDHBP2, ZNF37A,
TYW3, LHFPL5, TRAPPC3L, RNF144A, PARP15, KRT8P22, SETP21, ADAP1, RP4-714D9.4, CTD-2542C24.14, OR7E33P, LGI2, HNRNPA3P8, NOTCH2NLA, PLEKHA4, RPL12P17, GPR171, RP11-446E9.1, NDE1, U91328.2, NKAPP1, BAZ2B, HNRNPA1P52, ZCCHC9, VN1R81P,
RMI1, RP11-561N12.2, MED6, RAB39A, ZNF44, TOMM20L, SETSIP, HAUS6P1, COA1, HMGB3P15, OCLM, ARF1P2, THAP12P3, KCNK2, RPL9P25, C9orf152, RAB13, RPL12P33, RP11-673D15.9, RP11-39C10.1, RP11-206F17.2, CEP44, CSNK2A3, CCDC13, RP11-382N13.1,
HNRNPA1P15, HOXD10, ZNF285, MTND6P4, ICE2, KRT8P9, RP11-673D15.8, SRD5A1, RPS15AP10, USP46, ZNF85, RPS4XP13, RP11-536C10.3, SPP2, FSD2, RP11-430L17.1, IKZF2, OTUD3, PIGB, RP11-1217F2.22, EIF2S2P2, RP11-47I22.4, RP11-114G11.3, RPS4XP17, RP1-190J20.2,
PNMA5, ANKRD12, EEF1A1P31, LRR1, AC008565.1, ANKRD62P1, AC110615.1, FBXL2, TSNAX-DISC1, SHISA9, FAM186A, HDAC2, DDX27, NPM1P24, RPL12P15, TBC1D12, FBXO22, BRCC3, TMX2P1, ZUP1, INSM2, PIK3CG, CASP6, PPIEL, SERTAD4BP,
RPL7P14, PSMD10P1, ANGEL2, TAS2R15P, RP11-50D9.1, FABP5P3, IGSF5, RP5-928E24.4, RP11-64B16.2, DDX3Y, PABIR3, DFFBP1, ERLEC1P1, PBX1, ASTE1, ZNF699, RP11-490K7.1, KCNJ6, CTC-308K20.3, RP11-401L13.4, FANCB, RP5-1132H15.3, ZNF92, NEXN, CASP8AP2

Transcription factor: ETV3L (ETS variant transcription factor 3 like)
